Transcription factor: BHLHE41 (basic helix-loop-helix family member e41)
Species: Homo sapiens
Database: ChEA3 tissue library, upper GI
Content: genes co-expressed with the factor in samples of this tissue

Co-expressed genes (300):
THEMIS2, LYVE1, CSF1R, HPGDS, LTC4S, CD300LB, TFEC, RNASE6, FOLR2, VSIG4, CD86, FCGR1A, FYB1, VMO1, ADGRG5, RP11-548K12.2, HCST, RNASE1, HHEX, RP11-101O6.2, TNF, SCB-64M4.1, EVI2A, RNF144B, PARVG,
FPR1, CTC-563A5.4, MS4A6A, CCR5, TYROBP, WDFY4, DOK2, RCSD1, TNFSF12, MRPS36P1, HLA-DMA, CD36, GPR183, ITGB2, RP11-157G21.2, FCER1G, GPR171, RGS18, F13A1, EMB, ARHGAP9, MRC1, LAIR1, RP11-368M16.6, SIGLEC12,
ATP8B4, MS4A4A, P2RY14, HSPA8P14, GPX1, STX11, MS4A7, IL10RA, IL4I1, TBXAS1, GPX1P1, HLA-DMB, MAF, RP3-522P13.1, RPL13P2, IGFLR1, C1QB, ARHGAP25, CTD-2290C23.2, AIF1, SPNS3, CMTM3, WAS, SLC46A3, RP11-204K16.1,
SLCO2B1, SCN4B, FAM78A, LY96, BMS1P13, CCR1, HLA-DPB2, EPSTI1, SRGN, KLHDC7B, SIGLEC7, C1QC, FMNL1, RP11-297L17.6, CST3, CDH23, PLD4, LAPTM5, CYTH4, RGS10, CYRIA, AMPD3, C1QA, PPP1R3D, ARRB2,
OTULINL, TLR1, MED26, LPAR5, AC008759.1, RPL23AP8, RAP2B, PTAFR, RP11-477G18.1, HSPA2, CYTIP, KCNH5, INPP5D, HLA-DPB1, EVI2B, CXCL16, HLA-DRB1, SLC35F3, RP11-668G10.2, CASP1, IL15RA, CDC42P6, DENND5A, COL4A4, RP11-299J3.6,
SNX20, CORO1A, ATF5, HBEGF, XK, PMAIP1, EAF2, PSTPIP1, TNFRSF1B, RP11-129H15.4, PILRA, CD4, HSP90AB2P, FES, OR7E106P, NPM1P51, RP11-122G18.9, SUB1P1, RP5-836E8.1, OVGP1, RP11-347H15.2, DPEP2, SETP11, DPH6, CLEC10A,
ARSA, TPT1, CASS4, PTMAP4, CXCR4, HCRTR2, RP11-2G17.1, MEIS3P1, CREM, MYO1F, RP11-249L12.1, NLRC4, NCF1B, OPN5, NAA11, TPTE2P3, OR4K11P, CEACAMP3, IFI30, CFL1P7, POM121L8P, NCKAP1L, CEACAM4, SLC35G6, CASP5,
RP11-395C17.1, EIF1P7, UQCRC2P1, RP11-317B7.2, AC126365.1, CD177P1, NCF1C, ARHGEF6, HSPD1P10, ARHGDIB, TLR7, PLEK, DAQB-331I12.15, KLF2, RPL35AP32, GK, MAFB, DENND1A, CD53, PPTC7, RP11-613M10.9, SLC25A5P3, SLC26A3, FLI1, RP11-809N15.3,
HAGH, KIF17, GUCA2A, RELB, RP11-613H2.2, NAT1, SCAMP2, MRPL37P1, AL049794.1, BCL2L2-PABPN1, CYP4Z1, CLCN5, NCF2, WDR91, CCL3L3, LY86, BMF, FTH1, ADAP2, FTL, HCK, GALNT18, RPSAP15, DTNA, CDC42SE2,
SHC1P2, MAPK11, ZNF865, TLR8, PCDHGB1, SERPINB9, PLTP, RPL17P19, RAB3IL1, AP1B1P1, NRXN3, CLPX, IL18RAP, STXBP6, DENND3, CLIC2, RPL27AP8, MKRN2OS, ARHGAP18, RPL34P18, BIN2, FSCN2, CASTOR3P, RP11-395C3.1, ASCL2,
LDB3, KLF3, RP11-120B7.1, PPP4R3A, CCNL1, EEF1A1P11, RP3-476K8.4, C3AR1, CD14, PCDHA7, SLC38A5, IL3, DEFB124, DOCK8, LILRB3, RETN, PIK3CG, STXBP3, OR7A5, TSNARE1, PKIB, CIDEC, CCL3L1, CCL3, STAB1,
CTDNEP1, RAB9B, GNA13, CYP21A1P, HECA, UVRAG, LGMN, ACY3, CSF3R, ADAM3A, POU2F2, NHEJ1, CYBB, TRH, C4B, SESN1, ZNF257, NPM1P36, LUZP1, PTPRC, TNFSF13, ABCD2, GSTK1, SLFN11, SAMHD1
